Gene list: ACPP
Species: Homo sapiens
Database: Harmonizome dataset DEPOD Substrates of Phosphatases
Description: acid phosphatase, prostate. This gene encodes an enzyme that catalyzes the conversion of orthophosphoric monoester to alcohol and orthophosphate. It is synthesized under androgen regulation and is secreted by the epithelial cells of the prostate gland. An alternatively spliced transcript variant encoding a longer isoform has been found for this gene. This isoform contains a transmembrane domain and is localized in the plasma membrane-endosomal-lysosomal pathway. [provided by RefSeq, Sep 2008] (NCBI Entrez Gene Database, 55)
Link: http://www.koehn.embl.de/depod/showp.php?gene=ACPP
Set type: phosphatase
Association: substrate-phosphatase associations from curation of literature and protein informatics databases
Measurement: association by data aggregation

Genes (1):
- ERBB2 (erb-b2 receptor tyrosine kinase 2)
